Organism: Homo sapiens
Source: Enrichr library ClinVar 2025
Set type: genes associated with a disease
Resource: https://www.ncbi.nlm.nih.gov/clinvar/

Genes (56):
ABRAXAS1 ARTN ATM BARD1 BLM BRCA1 BRCA2 BRIP1 CCNG1 CDK12 CHEK2 DCTN5 EGFR EIF2B5 EP300 EYA2 FANCC FANCD2 FANCE FANCM FZR1 KIT KRT19 LIFR MLH1
MMP12 MRE11 MSH2 MSH6 MYO7A NF1 NFKB2 PALB2 PM20D1 PMS1 PMS2 PPP2R2A PTEN RAD50 RAD51B RAD51C RAD51D RAD54L RECQL RINT1 RPN1 SLC25A15 STK11 TERT TG
TNNC1 TP53 TYRO3 UFL1 WWOX XRCC2

Gene list: HEREDITARY BREAST OVARIAN CANCER SYNDROME
